# scapuloperoneal myopathy

Organism: Homo sapiens
Source: Alliance of Genome Resources disease annotations
Evidence codes: IAGP association of genotype and phenotype; IEA electronic annotation

A muscular dystrophy which begins at the lower legs and affects the shoulder region earlier and more severely than distal arm.

Associated genes (1):
- FHL1 (four and a half LIM domains 1): implicated, IAGP | implicated via orthology, IEA based on Fhl1 (Mmu)

Further genes annotated to more specific terms (10):
MYH6, MYH15, MYH7, MYH1, MYH13, MYH3, MYH2, MYH7B, MYH8, MYH4

Identifier: DOID:0060253
Parent terms: is a Emery-Dreifuss muscular dystrophy
Child terms with annotated genes: autosomal dominant hyaline body myopathy (10)
